GO term: norepinephrine metabolic process
Species: Mus musculus
Database: Gene Ontology annotations
Description: The chemical reactions and pathways involving norepinephrine, a hormone secreted by the adrenal medulla, and a neurotransmitter in the sympathetic peripheral nervous system and in some tracts in the central nervous system. It is also the demethylated biosynthetic precursor of epinephrine.
Identifier: GO:0042415
Synonyms: levarterenol metabolic process; levarterenol metabolism; noradrenaline metabolic process; noradrenaline metabolism; norepinephrine metabolism
Parent terms: is a catecholamine metabolic process
Child terms with annotated genes: norepinephrine biosynthetic process (8)
Aspect: biological process
Evidence codes: IBA biological aspect of ancestor; IMP mutant phenotype; ISO sequence orthology

Genes annotated directly (11):
- Atp7a (ATPase, copper transporting, alpha polypeptide): acts upstream of or within, IMP (occurs in brain) PMID:4147174
- Rnf180 (ring finger protein 180): acts upstream of or within, IMP PMID:23926250 | involved in, IBA
- Spr (sepiapterin reductase): acts upstream of or within, IMP (occurs in cerebellum) PMID:16532389
- Ednra (endothelin receptor type A): involved in, IMP PMID:25197047
- Prkn (parkin RBR E3 ubiquitin protein ligase): acts upstream of or within, IMP (occurs in spinal cord) PMID:15249681; IMP (occurs in main olfactory bulb) PMID:15249681
- Pnmt (phenylethanolamine-N-methyltransferase): involved in, ISO
- Slitrk1 (SLIT and NTRK-like family, member 1): acts upstream of or within, IMP PMID:36085162
- Rtl4 (retrotransposon Gag like 4): acts upstream of or within, IMP PMID:26402067
- Ly6e (lymphocyte antigen 6 family member E): acts upstream of or within, IMP (occurs in adrenal gland) PMID:11784869
- Comt (catechol-O-methyltransferase): acts upstream of or within, IMP PMID:11849292; IMP PMID:24591155
- Epas1 (endothelial PAS domain protein 1): acts upstream of or within, IMP (occurs in embryo) PMID:9808618

Further genes annotated to more specific terms (6):
- Dbh (dopamine beta hydroxylase)
- Gata3 (GATA binding protein 3)
- Hand2 (heart and neural crest derivatives expressed 2)
- Insm1 (insulinoma-associated 1)
- Kl (klotho)
- Th (tyrosine hydroxylase)
